Compound: JNJ-16259685
Species: Homo sapiens
Database: DSigDB
Evidence: ChEMBL activity

Targets (2):
- CYP3A4 (cytochrome P450 family 3 subfamily A member 4): Potency 5011.9 nM
- SMN1; SMN2: Potency 12589.3 nM
